GO term: type III transforming growth factor beta receptor binding
Species: Sus scrofa
Database: Gene Ontology annotations
Description: Binding to a type III transforming growth factor beta receptor.
Identifier: GO:0034714
Synonyms: TGF-beta type III binding; transforming growth factor beta receptor type III binding; type IIII TGF-beta binding
Parent terms: is a transforming growth factor beta receptor binding
Aspect: molecular function
Evidence codes: IEA electronic annotation; ISS sequence or structural similarity

Genes annotated directly (3):
- TGFB1 (transforming growth factor beta 1): enables, ISS; IEA
- TGFB2 (transforming growth factor beta 2): enables, ISS
- TGFB3 (transforming growth factor beta 3): enables, ISS; IEA
